# autosomal recessive nonsyndromic deafness 7

Organism: Mus musculus
Source: Alliance of Genome Resources disease annotations
Evidence codes: IEA electronic annotation; TAS traceable author statement

An autosomal recessive nonsyndromic deafness that is characterized by prelingual onset with severe to profound, stable hearing loss and has material basis in mutation in the TMC1 gene on chromosome 9q21.

Associated genes (1):
- Tmc1 (transmembrane channel-like gene family 1): implicated, TAS (Tmc1<baringo>) PMID:22330676; TAS (Tmc1<stitch>) PMID:22330676; TAS (Tmc1<dn>); 3 more | implicated via orthology, IEA based on TMC1 (Hsa)

Identifier: DOID:0110520
Synonyms: autosomal recessive deafness 11; autosomal recessive deafness 7; AUTOSOMAL RECESSIVE NONSYNDROMIC HEARING LOSS 7; DFNB11; DFNB7
Parent terms: is a autosomal recessive nonsyndromic deafness
